Ectromelia virus ERPV EEV glycoprotein
Homo sapiens, Enrichr library Virus-Host PPI P-HIPSTer 2020

Set type: human proteins that interact, or are predicted to interact, with a virus or viral protein
Resource: http://phipster.org/

Genes (18):
STAT1, YWHAE, YWHAQ, SFN, YWHAH, CSNK2A1, EGFR, ARHGEF4, YWHAZ, YWHAB, ATM, CTNNB1, GRB2, YWHAG, GSK3B, STAT3, SRC, CDK2
